Organism: Homo sapiens
Source: miEAA, miRWalk GO mature

microRNAs (12):
- hsa-miR-331-3p
- hsa-miR-16-5p
- hsa-miR-125b-5p
- hsa-miR-26a-5p
- hsa-miR-324-5p
- hsa-miR-26b-5p
- hsa-miR-326
- hsa-miR-335-5p
- hsa-miR-423-5p
- hsa-miR-186-5p
- hsa-miR-320a-3p
- hsa-miR-338-3p

microRNA set: GO0031102 neuron projection regeneration
